Organism: Homo sapiens
Source: Harmonizome dataset DepMap CRISPR Gene Dependency
Set type: cell line
Association: gene-cell line associations by sensitivity of cell line to gene knockdown
Measurement: relative cell proliferation

Genes (445):
TIMM10B, ABHD12B, GCC2, PSCA, TBC1D19, OR6P1, OR2AG2, CLRN3, DKKL1, TCEAL5, MANSC4, SC5D, R3HDM2, IFNA1, OR9A4, MAGEB3, HYLS1, ADAT1, GIMAP5, HYCC2, MAGEA11, MMAB, TAF9, IFNE, CILP2,
RRAS, ZNF79, UBR1, CDK5RAP2, ZMPSTE24, MAGEH1, IL31RA, ALX1, OR9A2, PID1, OR4K15, PDLIM1, SULT1C2, OR13A1, ZNF530, CHRM5, F11, GABRQ, LACRT, OR56B4, CNFN, KRTAP23-1, LIMA1, ATAT1, ABCC11,
SEPTIN8, PHF21B, RPL22L1, MAGEA4, BPIFB2, WRN, FERMT1, DNAJB2, CHAC2, AADACL3, OR4N5, MAGEA1, PKD2L2, CCRL2, SCGB1A1, RAET1L, LECT2, IL2, ALDH6A1, M6PR, SCGB1D2, ADGRG4, HRH4, PTGR1, DPCD,
CTRB1, CLIC5, FAM168B, CCNY, OR6M1, MYL12B, DSC3, SAT2, OR2Y1, OR56B1, ZSWIM7, CACNB2, MDH1, BFSP2, PDE4C, RTP1, OR10G9, GAB4, OR6C4, STYXL2, SLC10A4, IL17RB, HCK, ST3GAL6, PSPH,
WHR1, MARCHF8, TCF7L2, HLA-DPA1, GSK3A, CCL18, TRAPPC3L, SHISA5, SSX1, PI4K2B, BRMS1L, CATSPER4, NDUFAF2, OR51E1, NUDT12, ZFP92, CLDN9, CR2, SLC66A2, ARL4A, OXR1, GSDME, CD33, GLP2R, HSPBAP1,
SNX6, SLCO2A1, PUM3, TTC7A, PLEKHS1, SIGLEC12, ZNF789, TM6SF2, IL17F, MARCO, DBI, DENND10, CDC42EP2, TAL2, TBX5, ADAP2, PF4, ACTC1, GLRX, ATP6V0A4, CTNNB1, CEP57L1, SDR16C5, PFKFB1, PHGR1,
VAMP8, CNDP2, MAL, IL9R, COA1, ZNF514, FBXO36, KIF3A, FKBP14, PGPEP1, FSD2, SYCE3, OR2V1, STK36, RHBDL2, CEP152, CCL5, OR5B12, RDH8, PM20D1, TMEM52B, NTF4, MTURN, ERMN, OR9G1,
VSIG8, GJB5, RHBDD3, ADGRF1, FZD2, STPG2, CDCA2, CES5A, HDAC2, BCAP31, G2E3, ZNF625, GOLGA4, SPIN1, ADAMTS4, H2BW2, PCP4L1, SAPCD2, RFXANK, HAPLN4, CYP3A43, ZDHHC7, TTC24, GIP, ZC2HC1C,
ULBP2, MPZ, KRTAP19-7, POLR3G, RTL4, IL1A, DPY19L4, OTOA, PPP4R3A, ZNF474, CIC, NECAB2, STEEP1, FST, LRRC71, ARFGEF2, FGF5, PLA2G4E, CSNK1A1L, EMB, CCDC167, PLEKHG4, RNF141, IDS, FXYD3,
OR2W3, VCF2, SCN10A, SLC35F5, DNER, OR14A16, LRCH1, SLC26A8, TSPAN19, GZMK, IFIT1B, ANXA3, CRB1, OR10C1, CLEC12A, SIGLEC8, MRO, XKR8, C6, RND1, KLHL18, OR5AU1, PAIP1, CYP24A1, RUNX2,
CREB3L3, ECE1, ZBTB43, CAPN15, IQCF2, IL10, MAP1LC3B2, PARM1, EPHA3, FUZ, ANXA8L1, MYL6, NSG1, DNAL4, SMDT1, RNF19B, TMEM130, DEFB118, COL13A1, KRTAP13-3, IFITM1, NCAN, RCN2, ATAD2B, OR7D4,
PGLYRP2, TEX46, MT1X, ID2, TNFRSF14, CDV3, TMEM51, CACYBP, CDH16, SYNE2, ATG3, AKAP14, IGLL1, ZNF93, GADD45G, CEP120, AKAP19, MPO, PSMD10, RGS21, SDF2, ZNF248, ATF6B, TOGARAM1, IQCF5,
REEP6, SLC35C1, COXFA4L2, SPATS1, UBE2Z, OR52D1, ZNF322, DSTN, GALNT12, RENBP, VASH1, RNF39, CMTM1, SIGLEC11, CD320, GDAP1, ARID1B, ATP1B2, IPCEF1, GPHA2, DNAJC19, AP3S1, PCDH15, CTNNA2, SLC25A42,
VXN, PADI3, BAAT, GAGE12H, TMEM230, RORB, PGBD2, LRRC25, SLC25A33, KRT35, CCDC112, IL17RD, UBQLN2, VAV3, SERPINA12, OR4D2, ANKRD40, AVIL, TREML4, MANBAL, PRR5L, E2F8, GJC3, OR6C6, LRRC59,
TSPAN31, PKHD1L1, MUC7, YAF2, FKBP5, ERLEC1, ARMC9, SNAP91, MT1G, STX1B, CALM1, DUSP15, OR5AK2, GALC, FRS3, NCK2, RAB33A, C3orf38, TMEM150C, PTOV1, CASS4, SRSF5, TLCD5, KIF21A, A4GALT,
PTPDC1, DYDC1, CRISP3, PDE6H, SERPING1, MDM4, REG1B, C11orf52, ALDH3A1, PPM1M, NAPSA, PIH1D2, ELK1, GNAT3, ICAM2, BLMH, CILK1, ARPP19, NMRK1, KHDRBS1, SIGLEC10, RAB43, M1AP, ASPM, IDNK,
C5orf15, UBXN10, HOGA1, ALKBH4, SKIDA1, CCT8L2, SLC37A2, APBB2, NFE2, PRG3, IL36R, STOML1, TMEM117, PYDC1, SETD2, ANXA9, POC1A, ATP1B1, CHRNA9, CD300C, DAPP1, TIMM17B, DSG2, CTIF, C18orf32,
HPS1, OR6Q1, OR2AG1, HRH3, DTD2, ISX, ECI2, PPP1R1A, RRAGB, MS4A5, ALLC, CXCL17, CCR8, OR5D16, CFAP276, CPD, UBE2V2, RSPRY1, REST, ZNF181

Gene list: SW48
Link: https://depmap.org/portal/cell_line/ACH-000958
